Organism: Homo sapiens
Source: Harmonizome dataset PFOCR Pathway Figure Associations 2024
Set type: pathway
Association: protein-pathway associations extracted from figures in published literature
Measurement: association by literature curation

Genes (9):
TRAF6, TLR8, MYD88, IRF7, TLR3, TLR7, IRF3, TLR9, TRAF3

Set: PMC3185810__F1
Interplay between HTLV-1 and the type-I interferon (IFN-I) induction pathway (Pathway Figure Optical Character Recognition, )
Study: PMC3185810
Link: https://pfocr.wikipathways.org/figures/PMC3185810__F1.html
